Set: PMC6604319-13072 2019 278 MOESM3 ESM.xlsx-CEM Ect TET2 DEGs DMRs hDMRs-Unnamed 1 TET2
Species: Homo sapiens
Database: Enrichr library Rummagene transcription factors
Study: PMC6604319
Set type: gene sets mined from supplementary tables of open-access papers
Resource: https://rummagene.com/

Genes (193):
ADGRG6, AFDN, AJAP1, APP, AQP11, AQP12A, AQP12B, ARMC3, ASRGL1, B4GALT2, BEND4, BLCAP, BLOC1S3, BRF1, C2CD5, CARHSP1, CCDC107, CD59, CDON, CENPI, CH25H, CHRM2, CITED2, CLDN14, CLDN18,
CLPTM1L, DENND1A, DIDO1, DNASE2, DPEP1, DPEP3, DRC11, EDAR, EFHD1, EIF4A2, ELOA, ENTPD2, ERICH6, FAAP20, FAM193A, FBLN2, FCGR2A, FCGR2B, FCGR2C, FOXD4, FOXD4L1, FOXD4L3, FOXD4L4, FOXD4L5, FOXD4L6,
FOXE1, FRRS1, GATAD1, GEMIN2, GFRA3, GHITM, GLDC, GLRX5, GPIHBP1, GRM4, HBZ, HEBP2, HES5, ICAM4, IGFBP2, IL27RA, INTS15, KAT5, KAT8, KRT33A, LRR1, MBD3L2, MBD3L2B, MBD3L3, MBD3L4,
MBD3L5, MCF2L, MCM10, MMP24, MRC2, MROH1, NFKBIA, NOD2, NOVA1, NR2F6, NR4A1, OPTN, OR10Q1, OR11A1, OR2T2, OR2T35, OR6B2, P4HA2, PARP2, PCDHA6, PCDHA8, PCDHGA10, PCDHGA8, PCMT1, PDK4,
PFKP, PHF20, PHTF1, PKD1L2, PLA2G10, PLA2G4F, PLAAT5, PODNL1, POLDIP3, PPIP5K1, PRDM16, PRKACB, PRKAR1A, PROSER2, PRPF8, PTMS, PUM2, RBM15B, RGS12, RIMS1, RIOX1, RNH1, RPL23, RPL32, RPS2,
RPSA, RPSA2, SCN1B, SDF2L1, SEC14L1, SEPTIN5, SIGLEC15, SIPA1L1, SIRT7, SLC16A5, SLC17A9, SLC2A5, SLC52A1, SLC52A2, SPON2, SQOR, SSX2IP, ST3GAL6, SV2C, SYCN, SYNGAP1, SYTL3, TAB3, TAS2R60, TDRD9,
TNFAIP2, TOMM20, TSPYL4, USP17L1, USP17L10, USP17L11, USP17L12, USP17L13, USP17L15, USP17L17, USP17L18, USP17L19, USP17L2, USP17L20, USP17L21, USP17L22, USP17L24, USP17L25, USP17L26, USP17L27, USP17L28, USP17L29, USP17L3, USP17L30, USP17L4,
USP17L5, USP17L6P, USP17L7, USP17L8, VGLL2, VPS35L, VSTM4, WDR74, XKR4, ZCCHC3, ZIC2, ZIK1, ZMYM4, ZNF266, ZNF287, ZNF446, ZNF561, ZNF562
